protein acetylation (GO:0006473)
Drosophila melanogaster, FlyEnrichr library GO Biological Process GeneRIF

Set type: genes linked to the term through PubMed papers that mention both

Genes (10):
HDAC1, vtd, HDAC6, Sin3A, nej, Gcn5, alphaTub84B, Sirt1, san, Lsd-2
